Gene-disease associations from all sources, text mining included, DisGeNET
Organism: Homo sapiens

Posterior Ischemic Optic Neuropathy: IFNA2
Posterior Leukoencephalopathy Syndrome: TGFB1
Posterior Tibial Tendon Dysfunction: ESR1
Posterior Y-sutural cataract: CRYBA1, NHS, SEC23A
Posterior capsular cataract: CRYAB
Posterior cerebral artery occlusion: MTHFR
Posterior column ataxia: FLVCR1, RPS19
Posterior cortical cataract: OPA3
Posterior crossbite: CALML3, CSRP3, COTL1
Posterior displacement: FUSE
Posterior lenticonus: LAMB2, NCOA6, PYDC1
Posterior leukoencephalopathy: TGFB1
Posterior myocardial infarction: DLD, ITGB2, LAD1
Posterior open bite: GUSB
Posterior pituitary disease: LEPR
Posterior plagiocephaly: ERF, UNC80
Posterior retinal neovascularization: CAPN5
Posterior rib cupping: BGN, COL11A1, INPPL1, MATN3, DDR2
Posterior rib fusion: TBX6
Posterior rib gap: SNRPB, COG1
Posterior scalloping of vertebral bodies: KIF22, ZBTB20, NANS
Posterior synechiae: CYP1B1, FOXE3, ATOH7, MIR204, AXL
Posterior vertebral hypoplasia: COL11A1, FLNA, MAP3K7
Posterior wedging of vertebral bodies: SEC23A
Posteriorly placed anus: ZIC3
Postexertional fatigue: KCNE1, KCNQ1, AGT, SLC1A2, MASP2
Postlingual sensorineural hearing impairment: TIMM8A, COCH
Postmenopausal atrophic vaginitis: ERCC8, CSH1, CSH2, CYP19A1, HSPA9
Postmenopausal osteopenia: ESR1
Postnatal infection: ETV6, KLRB1, KLRC2, MMP9, TACR3
Postnatal macrocephaly: PAK1, PTEN, MED12, FAM111A
Postnatal onset growth deficiency: BRAF
Postobstructive pneumonia: ESR1, FRTS1
Postoperative Complications: BCHE, F7, NPPB, POMC, CALCA
Postoperative Residual Curarization: BTBD1, ZFAND6
Postoperative atelectasis: PRDX2
Postoperative biliary stricture: OPN1MW, OPN1MW2, OPN1MW3
Postoperative deep vein thrombosis: F5
Postoperative endophthalmitis: DEFB1, VEGFA
Postoperative hip pain: CRP
